thioredoxin-disulfide reductase (NADPH) activity
Candida albicans SC5314, Gene Ontology annotations

Catalysis of the reaction: thioredoxin-dithiol + NADP+ = thioredoxin-disulfide + H+ + NADPH.

Identifier: GO:0004791
Synonyms: NADPH:oxidized thioredoxin oxidoreductase activity; thioredoxin reductase (NADPH) activity; thioredoxin-disulfide reductase (NADP) activity
Parent terms: is a antioxidant activity; is a protein-disulfide reductase [NAD(P)H] activity
Aspect: molecular function
Evidence codes: IBA biological aspect of ancestor; IGI genetic interaction

Genes annotated directly (1):
- TRR1 (thioredoxin-disulfide reductase): enables, IGI with SGD:S000002761 PMID:20949076; IBA
